RETNLB (Homo sapiens): relations recorded in MSigDB transcription factor motif sets

RETNLB has its expression controlled by MYOD1; NF1; REPIN1.